Organism: Homo sapiens
Source: ChEA3, GTEx co-expression library
Content: the 300 genes whose expression follows the factor's most closely across GTEx samples

Co-expressed genes (300):
FOXN1, BPIFC, KRT80, SP6, DMKN, LY6G6C, ALOXE3, THEM5, SERPINA12, HOXC13-AS, ACER1, TINCR, TUFT1, EFNA3, HS3ST6, CTNNBIP1, RNF227, TMEM45A, CDSN, NIPAL4, KLC3, ABCA12, ALOX12B, DLX4, SDR9C7,
GJB4, KLK5, LIPM, KCNK7, GSDMA, WFDC5, DSG1, ADGRF2P, DSC1, DNASE1L2, RDH12, NKPD1, KRT10, POF1B, DEGS1, POU2F3, SBSN, KRTDAP, SERPINB7, GJB3, PKP1, LINC02247, CASP14, LGALS7, TGM5,
KPLCE, TMPRSS13, ASPRV1, LYPD5, TFAP2A, GATA3, IL38, DLX5, IFFO2, KPRP, PSAPL1, KRT1, PLA2G2F, CLEC2A, LORICRIN, BLMH, PERP, AADACL2, KLK7, SERPINB5, ADGRF4, ZNF750, RNF39, XKRX, DSP,
LGALSL, CALML5, TLCD3A, ANKRD35, GAN, CYP4F22, UNC93A, SLC39A2, COL17A1, HOXC13, LINC00640, SACK1G, DSC3, LCE2B, CLDN1, PLA2G4F, HR, PARD6G, FLG, PLA2G4E, KRT73, IGFL3, ETV3, EDDM13, FGF22,
TYR, SDR42E1, LIPK, IL37, MLANA, SPPL3, IL36RN, SACK1C, NECTIN4, EXPH5, RORA, JUP, SPTLC3, LYPD6B, LCE1C, FLG2, BICD2, ELOVL4, LCE1A, PPP1R13L, TRIM29, CAMSAP3, ABHD12B, CDHR1, BNIPL,
DAPL1, IL36B, SLC46A2, LCE1B, KLF4, KLRF2, FAM110A, KRT14, KRT23, IL20RA, HOPX, LINC01805, IDE, TRPM1, IGFL2, CASZ1, DEGS2, EPHB3, CERS3, EPHX3, SACK1B, ATP6V1C2, LCE2C, TET3, TP63,
AHNAK2, KRT2, LCE6A, C6orf15, IL20RB, PNPLA1, WNT3, ACVR2A, KRT77, RAPGEFL1, CAPNS2, NLRP10, IRF6, LCE5A, TREX2, TMEM86A, UGT3A2, CARD14, SPTSSB, TFAP2C, CWH43, ACAD9, CENPP, LAMB4, EFNA4,
LRP4-AS1, TNS4, LCE1F, RAB40C, GJB5, IL17RE, PLA2G4E-AS1, C3orf52, TRIM35, GAL3ST4, LCE4A, CPA4, TRPV3, SERPINB12, CD207, TNFRSF19, LINC00681, KRT73-AS1, PKP3, ACVR1B, SDC1, MYCL, PGLYRP3, RPS6KB2, CD1A,
RDH13, LCE2D, IL36R, C2CD4D, LINC01550, DCT, ZNF385A, SERPINB8, LINC00504, LRIT2, C5orf46, OVOL1-AS1, ARHGEF5, MLIP-IT1, LCE2A, CCL27, SLC10A6, CARD18, VANGL2, EEF2K, NR1D1, STARD5, PPP1R14C, PSORS1C2, POU3F1,
PGLYRP4, TMEM254, HELT, ALDH3B2, LINC01254, RARG, LINC01527, WNT7B, SYT8, RALBP1, EPHB6, XCR1, XG, EGFR, LINC02560, GLTP, GPR87, FBXO28, LONRF1, CLTB, LCE1D, PHLDB3, REEP4, WNT16, OR5P3,
SAPCD1, ARHGEF19, LCE1E, TYRP1, SDR16C5, ATP7A, RAB38, ZNF57, LAMTOR4, ELL3, WNT4, SMAD5-AS1, SLURP1, OR5P2, STK24, PNLIPRP3, IPPK, SIK1, LYPD3, OVCH2, APCDD1, CYP27C1, NXPH4, INKA1, COL7A1,
PLA2G3, KLF5, CST6, CDX4, MT4, LINC00592, NIPAL1, SLC35F2, BTBD16, SGPL1, ZNF273, METRNL, KLK11, PLEKHN1, CDC42BPG, IRX4, LAD1, PTPN13, TENT5B, CCDC120, SLC61A1, GRHL2, RASSF10, LINC02570, VAV3

Transcription factor: DLX3 (distal-less homeobox 3)
